Sec62/Sec63 complex
Xenopus tropicalis, Gene Ontology annotations

A protein complex involved in the posttranslational targeting of proteins to the ER. In yeast, it is a tetrameric complex consisting of Sec62p, Sec63p, Sec71p and Sec72p.

Identifier: GO:0031207
Synonyms: ER protein translocation subcomplex; Sec62/63 complex
Parent terms: is a membrane protein complex; is a endoplasmic reticulum protein-containing complex; part of endoplasmic reticulum Sec complex
Aspect: cellular component
Evidence codes: IBA biological aspect of ancestor

Genes annotated directly (1):
- sec63 (SEC63 homolog, protein translocation regulator): part of, IBA
